# cryoglobulinemia

Organism: Drosophila melanogaster
Source: Alliance of Genome Resources disease annotations
Evidence codes: IEA electronic annotation

A hypersensitivity reaction type IV disease that involves large amounts of cryoglobulins in the blood which become thick or gel-like in cold temperatures.

Associated genes (5):
- Mdr65 (Multi drug resistance 65): implicated via orthology, IEA based on ABCB1 (Hsa)
- CG10226 (uncharacterized protein): implicated via orthology, IEA based on ABCB1 (Hsa)
- Mdr49 (Multi drug resistance 49): implicated via orthology, IEA based on ABCB1 (Hsa)
- Mdr50 (Multi drug resistance 50): implicated via orthology, IEA based on ABCB1 (Hsa)
- CG3556 (uncharacterized protein): marker via orthology, IEA based on TCN2 (Hsa)

Identifier: DOID:2917
Synonyms: cryoglobulinemias; cryoimmunoglobulinaemia
Parent terms: is a hypersensitivity reaction type IV disease; is a vascular hemostatic disease; is a Paraproteinemias
